# lactate dehydrogenase activity

Organism: Sus scrofa
Source: Gene Ontology annotations
Aspect: molecular function
Evidence codes: IEA electronic annotation

Catalysis of the reaction: lactate + NAD+ = H+ + NADH + pyruvate.

Genes annotated directly (2):
- LDHA (lactate dehydrogenase A): enables, IEA
- LDHD (lactate dehydrogenase D): enables, IEA

Further genes annotated to more specific terms (3):
A0A5G2RCU2, LDHB, LDHC

Identifier: GO:0004457
Parent terms: is a oxidoreductase activity, acting on CH-OH group of donors
Child terms with annotated genes: D-lactate dehydrogenase activity (1); L-lactate dehydrogenase activity (4)
